Organism: Drosophila melanogaster
Source: Alliance of Genome Resources disease annotations
Evidence codes: IEA electronic annotation

Associated genes (1):
- Pits (Protein interacting with Ttk69 and Sin3A): implicated via orthology, IEA based on IRF2BP2 (Hsa)

Disease: common variable immunodeficiency 14
A common variable immunodeficiency that has material basis in heterozygous mutation in the IRF2BP2 gene on chromosome 1q42.
Identifier: DOID:0081156
Synonyms: CVID14; IRF2BP2-RELATED CONDITION
Parent terms: is a autosomal dominant disease; is a common variable immunodeficiency
